rRNA transcription (GO:0009303)
Drosophila melanogaster, FlyEnrichr library GO Biological Process GeneRIF Predicted zscore

Set type: genes predicted for the term from their co-expression with genes already linked to it

Genes (17):
wge Vang Rac1 E2f1 Ge-1 Tis11 emb Rab35 aux sqd Nup154 Pak3 PolH kuz hep Trf2 pds5
